Organism: Homo sapiens
Source: Harmonizome dataset DisGeNET Gene-Disease Associations
Set type: disease
Association: gene-disease associations curated from genetic association studies
Measurement: genetic association by data aggregation from genome-wide association and other genetic association studies

Genes (32):
HJV, ACACA, BCL2A1, CAP1, HAMP, TM6SF2, HBD, SEA, TRAF3, PON1, UBL4A, SEC23B, HBA1, HFE, ANGPTL4, HBG1, ANXA5, PNPLA3, PMCH, HBG2, CETP, G6PD, CAT, LPL, HBB,
CD81, TFR2, AICDA, HBA2, C3, BCL11A, PRSS8

Gene list: Beta Thalassemia Trait
Link: https://www.disgenet.org/browser/0/1/0/C0878521
